Organism: Homo sapiens
Source: Harmonizome dataset DisGeNET Gene-Disease Associations
Set type: disease
Association: gene-disease associations curated from genetic association studies
Measurement: genetic association by data aggregation from genome-wide association and other genetic association studies

Genes (7):
- IGF1 (insulin like growth factor 1)
- IGFBP3 (insulin like growth factor binding protein 3)
- KLHL7 (kelch like family member 7)
- MAGEL2 (MAGE family member L2)
- MTOR (mechanistic target of rapamycin kinase)
- SCN2A (sodium voltage-gated channel alpha subunit 2)
- SIM1 (SIM bHLH transcription factor 1)

Gene set: Prader-Willi-Like Syndrome
Link: https://www.disgenet.org/browser/0/1/0/C3809877
